GO term: single-stranded DNA helicase activity
Species: Candida albicans SC5314
Database: Gene Ontology annotations
Description: Catalysis of the reaction: ATP + H2O = ADP + phosphate, in the presence of single-stranded DNA; drives the unwinding of a DNA helix.
Identifier: GO:0017116
Synonyms: single-stranded DNA-dependent ATP-dependent DNA helicase activity; single-stranded DNA-dependent ATPase activity; ssDNA-dependent ATP-dependent DNA helicase activity; ssDNA-dependent ATPase activity
Parent terms: is a DNA helicase activity
Child terms with annotated genes: single-stranded 3'-5' DNA helicase activity (3)
Aspect: molecular function
Evidence codes: IBA biological aspect of ancestor; IEA electronic annotation

Genes annotated directly (4):
- CAALFM_C103260WA (ssDNA-dependent ATPase): enables, IBA
- CAALFM_C208740WA (uncharacterized protein): enables, IBA
- DNA2 (bifunctional ATP-dependent DNA helicase/ssDNA endodeoxyribonuclease): enables, IEA
- PIF1 (DNA helicase): enables, IEA

Genes annotated directly: contributes to, IBA (5):
- CDC46 (MCM DNA helicase complex subunit)
- CDC47 (DNA replication licensing factor MCM7)
- MCM3 (MCM DNA helicase complex subunit)
- CDC54 (MCM DNA helicase complex subunit)
- MCM2 (MCM DNA helicase complex subunit)

Further genes annotated to more specific terms (1):
MCM6
